# HOXA6 (homeobox A6)

Organism: Homo sapiens
Source: ChEA3 tissue library, urinary
Content: genes co-expressed with the factor in samples of this tissue

Co-expressed genes (300):
RP11-330M2.4, R3HDM2, RPL23AP65, CSNK2A3, RBBP4P2, PAIP2, HNRNPA1L3, RP11-89K11.1, RP11-574E24.3, MGAM2, KHDRBS2, MATN1, CSPG4P13, EIF4ENIF1, PABPC1P4, RP11-643G16.4, RAB3A, PTENP1, MED28P7, RP11-464D20.2, HMGB3P20, UBE2L4, RP11-529H20.3, PDXDC2P, RPS4XP16,
RP11-264F23.1, ZRANB1, NOL12, PRPF18, RP11-834C11.7, SEPTIN7P6, CTD-2574D22.6, SYNJ2BP-COX16, RP11-65N13.6, AC018735.1, CWC15, FBP2, RP11-727A23.1, RP11-756A22.7, STRIP1, PGAM2, BMS1P12, CEP164P1, ABHD16A, ATE1OSP, RP11-795F19.5, DCP1A, RP11-123K3.4, RBFOX1, MBL1P,
PPIEL, NTF3, PZP2P, CTC-250P20.2, TPTE2P6, C15orf61, CTD-2666L21.1, FLRT1, GPS2, NEURL4, GS1-114I9.3, YTHDF3, FGF10, CCDC180, RP11-213G2.1, AC092835.2, VPS11, AC007272.3, SRP54-AS1, PPP1R9B, ZFP92, RP13-33H18.1, HMGN2P38, SPECC1L-ADORA2A, RP11-23J9.7,
PFN1P8, BMS1P21, ROCK1, SRA1, RPS10P2, PFN1P3, CTD-2285G11.1, PGBD4P3, RP5-937E21.8, XX-FW81066F1.2, RP11-193F5.4, RP11-128B16.5, BMS1P4, AC016582.2, RAB40AL, H3P4, SIGLEC22P, RP11-407P15.1, FAM187B2P, PIGBOS1, RP11-301M17.1, LGALS9DP, RP11-403I13.9, OR2A1, MRPL35P3,
RP11-84A14.6, DEFB109D, IDSP1, AC055876.1, MRPS31P4, BMS1P7, PPP1R2P1, OR52V1P, HLA-DRB6, CR848007.2, ASXL3, GJA9, RP4-614O4.11, EEF1DP2, RP11-343C2.9, MICE, RP11-119D9.4, RPS21P4, CTD-2313N18.7, NFATC3, ENPP7P1, AC018804.6, RNASE3, RP11-369J21.13, TRGV1,
OR7E47P, AP002884.2, ZNF705EP, RP3-465N24.5, RP11-157L3.6, NPPA, PKD1L3, RP11-574K11.31, METTL21EP, GLUD1P2, RP11-236F9.2, RNF126P1, ANTXRLP1, RP11-474N8.9, RP11-382B18.5, RP11-505K9.4, RP11-885B4.2, MIPEPP3, LMO7DN, RP11-586K12.13, PGA5, FAM86HP, RP11-508N22.9, ACSM5P1, ZNF883,
HMGB1P35, DNAJB13, RP3-370M22.8, CTXN2, PFN1P4, CYP2G1P, OR5AH1P, RP11-77K12.5, KRT8P46, OR52H2P, TEX21P, CCL27, RP11-402G3.5, MISFA, BEND3P1, RP11-17M15.2, AC009120.3, CIBAR1, RP11-402G3.3, AC213203.1, RPL23AP51, UBE2L2, SPTLC1P1, RP11-23J9.6, AC090958.5,
LINC00674, FAM238A, EEF1DP7, RP11-73B2.6, RBM4B, RP11-134G8.6, SUGT1P1, PARP4P3, GLUD1P3, RPS3AP34, TRIM26BP, ANKRD62P1, TRGV2, RP11-403P17.5, KCNIP2, UBXN8, RP11-262H14.11, ZCCHC18, RFPL1, AC130709.1, AC131097.4, RP3-511B24.5, RNASE2, TSTD3P, RP11-605P22.1,
GCSHP3, TRGV3, PARG, HMGN2P27, NR2E3, GS1-259H13.13, RP11-266K4.1, RP11-303G3.6, RP11-340E6.1, RPL23AP34, ZBTB32, REP15, E2F4, GPR162, C14orf180, ZNF705A, AC004381.8, RP11-58C22.1, OR6E1P, WASHC2FP, RP11-104G3.2, LA16C-306E5.2, HOXA7, FAM27E2, RAB28P5,
SMURF2P1, AGAP13P, RP5-875O13.6, PHF24, RP11-214K3.25, CCDC196, AC144568.4, RP11-403F21.4, CYP4F25P, AC023908.1, FAM86FP, RP11-1277A3.2, PPP1R2, CH17-385C13.2, TAS2R12P, EMG1, RP11-96L14.7, GLUD1P6, TSSK1B, OR3A3, PFN1P6, RP11-119F19.4, BEND3P3, MDP1, HMGN2P28,
TBC1D26, RP11-506K19.1, AC005779.2, HOXB7, ESRRAP2, GOLGA8M, RP11-727A23.8, GPR79P, PDE4DIPP4, WASHC2EP, RP11-267J23.4, TEX12, PSPC1P1, ZNRF2P2, AL365273.1, ULK4P2, RP11-458D21.5, CCDC175, CTC-295J13.3, PRSS51, RP13-210D15.4, BTNL10P, DEFB109B, PABPC1L2A, ZNF729,
HMGN2P36, OR51K1P, RP11-12A20.13, LILRA3, RP11-81A22.5, RP11-134E15.1, CHRM1, AC243587.1, HMGN2P5, C1QTNF9B, RP11-848G14.2, RPL23AP53, XXBAC-BPG181B23.6, OR5BK1P, RP11-50E11.2, KRTAP5-2, ADRB3, CCDC192, TPTE2P3, RP11-848P1.9, RP11-475I24.9, AGAP10P, PLGLB2, ZC3H12B, KRT18P12
